# PMC8507136-12935 2021 2224 MOESM5 ESM.xlsx-CREB1 Downregulated RRHO list-RRHO Concordant Degree CREB1

Organism: Homo sapiens
Source: Enrichr library Rummagene transcription factors
Set type: gene sets mined from supplementary tables of open-access papers
Resource: https://rummagene.com/

Genes (599):
ABCB6 ABCD1 ABHD4 ACAT2 ACKR3 ACLY ACOT1 ACOT2 ACTC1 ADAM33 ADAMTS5 ADAMTS7 ADAT3 ADGRG1 AGRN AHCY AHRR AJM1 AJUBA ALDH3A1 ALDH5A1 ALKBH7 ALPK3 ALPL AMIGO3
AMN ANKRD39 ANKS3 ANO2 ANTKMT AP1M2 AP5S1 APOM AQP1 AQP5 ARHGAP23 ARHGDIB ARHGEF16 ARHGEF17 ARSB ASS1 ATF5 ATP1B3 ATP6V0A4 ATP9B AUTS2 AVEN BAD BATF3 BCL7C
BHLHA15 BMP2 BMP5 BMP6 BTBD6 BTD C1QTNF6 CADM1 CADM4 CARD10 CARD9 CASP9 CAVIN3 CBS CCDC102A CCDC106 CCDC157 CCDC24 CCN5 CCND3 CD151 CD83 CDH1 CDHR5 CDKN1C
CEBPD CELF2 CFAP410 CGA CGNL1 CHL1 CHMP6 CHST13 CHST14 CHURC1-FNTB CITED1 CKB CLCNKA CLCNKB CLDN2 CLIC3 CLPTM1L CLU CNGB1 CNIH2 COBL COL18A1 COL4A3 COL4A4 COL4A5
COL4A6 COL7A1 COL9A2 COL9A3 COMTD1 CORO1B CPA3 CPED1 CPQ CPS1 CRACDL CRB2 CREM CRIP1 CRIP2 CRISPLD2 CRLF1 CRTC1 CRTC3 CRYAB CRYBG2 CSRNP1 CSRP1 CTH CTSZ
CXCR5 CYBB CYP24A1 DAG1 DAPK1 DCN DDAH2 DDN DGKD DHCR24 DHCR7 DMAP1 DMBT1 DNAH7 DNAJC25 DNAJC25-GNG10 DNASE1L2 DNLZ DNMT3L DOCK2 DPEP1 DPYSL4 DSC2 DUS3L DYNLT4
EBP ECHDC3 EDIL3 EDNRA EFCAB12 EFNA1 EHD1 EMC10 EMILIN1 EMP2 ENO3 EPHA7 EPHX3 EPM2A EPPK1 EPS8L1 EPS8L2 EPS8L3 EVA1C F10 FADS2 FAM120C FAM174C FAM20C FAM3B
FASN FAT4 FBLN7 FBN1 FBXW9 FGF12 FGFBP1 FGFBP3 FGFR3 FGFR4 FJX1 FLVCR2 FN1 FN3K FNTB FOS FOXB1 FOXC1 FOXF2 FOXQ1 FRY FST FUT9 FZD2 G6PD
GABRB3 GALNS GALNT12 GALNT2 GALR2 GAPDHS GARIN5A GCDH GCGR GIPC3 GJB5 GJC2 GLDC GLP2R GLUL GMEB2 GNG7 GPC1 GPC2 GPER1 GPLD1 GPR153 GPR37 GPRIN2 GPT
GSTP1 GTPBP6 HBA1 HBA2 HBEGF HCN2 HDAC10 HDAC4 HEXIM2 HMCN1 HMG20B HPCAL1 HPD HPGD HRCT1 HSF2BP HSPB6 HSPB7 HSPG2 HTRA1 HYAL2 IFFO1 IGFBP4 IGFBP7 IMMP2L
INSIG1 INTS1 IQCJ-SCHIP1 IRS1 ITPKA ITPR1 JDP2 JOSD1 JPH2 KANK4 KAZALD1 KCND3 KCNE2 KCNJ12 KCNJ18 KCNQ1 KEAP1 KIAA0825 KIAA1614 KIF1C KIF26A KLC3 KLF17 KLF4 KLHL13
KLHL38 KMO KPTN KRT17 KRT18 KRT8 KRT86 LAD1 LAG3 LAMA5 LAMB2 LCN12 LCN15 LCN2 LDLRAD4 LGR6 LHFPL4 LIMS2 LINGO2 LIPT2 LMNTD2 LMO3 LMTK1 LPAR5 LPL
LRFN4 LRP1 LRRC38 LRRC73 LSS LTBP1 LY6D LY6G6C LYPD3 LYRM9 MAFA MAGEC2 MAMDC2 MAMDC4 MAML3 MAN2B1 MAOB MAP1A MAP2K6 MAP7 MAPK4 MARVELD1 MAZ MBD3 MBLAC1
MCAM MEGF8 MEOX1 METRNL MFNG MFSD12 MGMT MIGA2 MISP MLC1 MMAB MMP17 MMP23B MMP24 MMP28 MN1 MOB3B MRGPRF MROH6 MRPL12 MSLN MT1X MT2A MUC1 MUC16
MVD MVK MXRA8 MYDGF MYL9 MYLK3 MYOCD MZT2A MZT2B NAGLU NAGPA NCDN NDST1 NEK6 NHERF2 NKX3-2 NODAL NOXO1 NPB NPEPL1 NPR1 NPR3 NPTX1 NR2F1 NR4A1
NR4A2 NR4A3 NRG2 NSMF NTN3 NUAK2 NUDT16L1 NUDT8 NUMBL NUPR1 OGDH OLFM1 OPLAH OPN3 OSBPL10 OSGIN1 OSR2 OTUD7A OTX1 PADI2 PALM PALMD PCDH7 PCSK6 PCYT2
PDE1C PDE7B PDF PDLIM2 PERM1 PGP PHGDH PHYHIP PI16 PICK1 PIEZO1 PIF1 PIGL PIK3C2B PIP5K1B PITX1 PKP2 PKP3 PLA2G15 PLCB4 PLIN4 PLXNB1 PLXND1 PPDPF PPP1R3F
PPP2R2B PRKAR1B PRKCH PRKCSH PRR15 PRR5L PRRG3 PRSS8 PSPN PTDSS2 PTGS1 PTP4A1 PTPN6 PTPRCAP PTPRS PXDN QPRT QRFP RARRES2 RASGRP3 RASSF7 RBM14 RBM14-RBM4 RBM3 REEP2
REM2 RFX1 RGS19 RGS2 RHOD RHOF RHOV RNF126 RNF208 RNF224 ROR2 RORC RPUSD1 S100A4 SACK1H SALL4 SAMD11 SAMD5 SAPCD2 SCARA3 SCUBE1 SDC1 SDC2 SELENOO SEMA3B
SEMA3C SEMA3F SEMA5A SEMA6A SERPINF2 SERPINI1 SH3BP5 SH3TC1 SHC3 SIGIRR SIK1 SIK2 SIRPA SLC16A9 SLC17A9 SLC22A14 SLC22A4 SLC25A1 SLC25A10 SLC2A1 SLC2A9 SLC33A2 SLC39A4 SLC41A3 SLC45A4
SLC6A9 SLC7A5 SLC8A3 SMIM11 SNCA SNED1 SNRPB SNRPN SNTB1 SNURF SOAT1 SOCS2 SOCS3 SORBS2 SOX7 SPINK6 SPINT1 SPIRE2 SPTB SREBF1 SRM SRPK3 SRRM4 ST3GAL4 ST8SIA5
STOX2 STPG4 SULF1 SVEP1 SYDE1 TACSTD2 TAF6L TAGLN TAS1R3 TAX1BP3 TBX1 TBXA2R TCF7 TEDC1 TELO2 TEN1 TFPI2 TGM1 TGM2 TH THAP11 TIMM13 TKT TLL1 TM4SF1
TM4SF20 TMED3 TMEM178B TMEM184A TMPRSS5 TNNC1 TNNT2 TNS4 TPD52L1 TPGS1 TPRN TRABD2B TREH TRIB3 TRIM16 TRIM16L TSC22D3 TSKU TSPO TTC7A TUBB3 TUSC1 UCN2 ULK1 UNKL
UPK3B USP11 VASN VEPH1 VPS51 VTN VWA1 VWA5A WDR44 WFDC1 WFIKKN1 WIPF1 WNT10B WNT9A XKR8 ZC3H12A ZNF219 ZNF358 ZNF503 ZNF672 ZSCAN5A ZSCAN5B ZSCAN5C ZSCAN5DP

Study: PMC8507136
